Organism: Homo sapiens
Source: Enrichr library DisGeNET
Set type: genes associated with a disease
Resource: https://www.disgenet.org

Genes (187):
TLR9, ERVK-20, FCER2, FCGR3B, S100B, ITIH4, TRBV20OR9-2, AR, RTEL1, IL17A, DHFR, ERVK-18, MAPK14, NRSN1, DHPS, CYP2D6, HSPD1, DGKI, IL1B, FGF2, IL6, MBP, GC, SP1, IFNA1,
CXCL12, ERVK-7, ACCS, CCL3, CD34, MBL2, PARD3B, CCR5, ITGAL, ACSS2, TRG, GRAP2, ADA, IL18, NAT2, OXT, LAMC2, TMED2, CCL3L1, DNAJB12, CXCL10, FGF3, TGM2, IL21, ERVK-9,
MIR150, FCGR3A, ABCC2, ABCB1, FGF1, CA14, CASR, IL7, ERVK-24, CD4, IL5, CD9, IL1RN, FUT1, IFNB1, ERVK-21, APOBEC3G, ITGB2, IL10, PLA2G15, F9, CCL2, HLA-A, ERVK-10, HLA-B,
THBS1, LINC02571, TIA1, CSF2, CHP1, PRCP, CD58, CXCR6, B2M, ERVK-19, ERVK-25, TLR7, PPIA, MST1R, TLR4, IL15, CCR2, IGF1, LGALS1, ERVW-4, PGPEP1, IL4, OR5V1, TNF, CCL18,
BCL2, IL1A, PDLIM7, BAX, PSORS1C1, MMP2, ARC, LTBR, FAS, OSM, RNF19A, CD209, YBX1, TPPP, IFNG, USE1, NR3C1, CD14, MAPK1, FGF5, TAT, IL2, HLA-C, RNF39, BCL6,
CRK, ERVK-6, ACTR2, SMAD3, ERVK-8, PAK2, DUSP5, DDR1, AICDA, MMP9, IGHV3-75, POLDIP2, TAC1, AIMP2, CD38, BMP1, SOCS1, LRP1, OR12D3, HCP5, ERVW-1, ERVK-11, CXCR4, APOE, ENTPD4,
ABCG2, SPAG9, PLAUR, ENTPD1, AHSA1, HCG18, HSP90AA1, INTS2, MYC, IL16, MYD88, TIMP1, OPRM1, CR2, TNFSF10, CSF3, FASLG, APP, TNFRSF8, PSMD8, CCL5, TP53, TNXB, MIR146B, SLK,
ATP6V1E1, SFTPD, VDR, POLR1H, NES, PRF1, CXCL11, HLA-DRB1, HCG17, ANGPTL2, ICAM1, CCL4

Set: Acquired Immunodeficiency Syndrome
